SKNMC
Homo sapiens, Harmonizome dataset DepMap CRISPR Gene Dependency

Ewing Sarcoma cell line (Cancer Dependency Map)

Link: https://depmap.org/portal/cell_line/ACH-000039
Set type: cell line
Association: gene-cell line associations by sensitivity of cell line to gene knockdown
Measurement: relative cell proliferation

Genes (876):
MCTP2, ACTRT1, ABHD2, ANKRD44, PXYLP1, DRC11, GABRA2, SLC36A1, FBXW4, ALOX12, HLA-E, DSCAM, HYAL2, RSPH4A, LORICRIN, CBLN1, TNFRSF1B, SIK1, RAD21L1, SP100, MAT1A, SPARC, CETN3, PRPSAP1, PPFIA2,
SFXN1, EPHB1, XIAP, VGF, IL17REL, HLA-G, OLFML2B, F12, LIPM, KCNE2, TG, GARIN5A, ZNF587B, SMDT1, SESN2, PDE2A, RAB23, SACK1G, ONECUT3, NEUROG1, PREX1, HBM, COL21A1, PRICKLE1, LPAR6,
OSBPL6, ITGA1, ZNF688, ZNF451, PDZRN4, ANKRD9, ESRRB, ABCG1, TMEM151A, ERBB4, KBTBD7, TAS2R10, BAAT, C10orf67, SLC1A3, CDK20, R3HDML, INSR, SLFN5, SDHAF3, C1orf141, ZNF93, IPCEF1, RBP7, HEXB,
NLRP6, C11orf42, PAPPA, ATP6V0D2, METTL26, TRHDE, UST, ANGPTL6, LZTS1, SLC6A5, B3GAT1, PCDHGA10, HSPB6, CYP1B1, DPYSL5, IFI27L1, ABHD16A, VKORC1, ZNF785, SLC4A1, APOBEC3C, DHRS7, GLO1, JAM3, LRRC17,
PRDM8, TMEM240, RUNDC3A, SLC46A3, HLA-DPA1, SKAP1, TBX22, ZFHX4, MYOM1, RAMP1, NOG, ANGPTL4, CCDC71L, CEP85L, ICOSLG, TRIM67, FAM89A, MN1, CELSR3, ADAMTS1, OR2L3, DSPP, MYBPC1, PCDH20, SOX8,
C5orf52, TRPM6, AGAP1, BRMS1L, HK3, TM9SF2, HSD11B1, ESX1, MPG, TUSC2, EPHA5, KRTAP1-1, ZNF358, ANKRD34A, ADD2, TFR2, EEF1AKMT2, AGPAT4, VWA5B2, OR51V1, PRG4, H2BC1, ZNF669, VSTM2B, HOXA10,
XAGE5, RSPO3, B4GALT5, L3MBTL4, OR8B12, LRRC58, TMC1, CDH11, CDCP1, EFHC1, FSCB, POMGNT2, OR2T12, RNF169, KRT7, BCLAF3, HINT3, AVPR2, TMEM59, SLCO4A1, ZAR1L, FAM43B, SKOR2, ZNF469, TLCD3A,
ARFGEF1, ADM, FLRT2, HDHD3, CFAP73, PSAT1, KRT85, YBX3, GATA5, KRT76, LURAP1L, THBS4, GABBR1, MFNG, FGF13, TEX46, RCN2, DGCR2, CPXM2, RAVER2, ZBTB42, CLK1, TOMM20L, TMEM260, PCDHGA1,
PHKG2, IGFBP3, FGL1, THEM6, LGALS12, CADM2, HCLS1, CEACAM16, LRRC1, PPL, PABPC3, ACTL7B, SGSM3, HES7, GPR4, HOXC9, CCER1, CCKBR, UTF1, CSTF2, TPBGL, ELAPOR1, MAST4, CTNNA3, FBXL12,
TEPSIN, PLXND1, KCNJ5, MT1A, RASIP1, ERMN, TMEM39B, THAP3, RAD52, PIP4P2, POU6F2, TRIM46, PRRC2C, EIF4E1B, CNDP2, NLRP10, VSIG8, ADD3, KYAT3, CD8A, EDNRB, CROCC, FLI1, SOX3, IFT140,
OR6C1, TTC21B, SHISA9, ZDHHC8, USP53, MAP1S, AWAT1, ZNF92, BCO2, CCT6B, HOXB9, RCSD1, PRKACG, FSD1, PPM1L, CISD1, CKAP2, KLHL13, LYRM2, NPHS2, UBE2K, ZMYND10, IYD, TENT5A, ABCA5,
PRUNE2, RTN2, WSB2, APCDD1, ZBED11, ZNF845, USP25, MYLK, FBXO36, PLCXD2, SPTAN1, UGT3A1, ARHGEF16, RDH14, FKBP11, ZNF579, HNRNPUL2, CATSPER3, FGD3, LINGO2, SPTA1, STK35, GNG3, MMP26, IRAK3,
CD34, CSMD1, HOXB7, FIBP, NBL1, FN3K, CCDC40, XPA, ACTL8, OR52A1, PADI3, HCRT, NMBR, IZUMO1, PGAP3, INPP5E, WDR41, ITGA4, ACTL10, CDHR4, SLC14A1, CTSV, CIC, LANCL1, CDX4,
NAP1L2, PCDHGC3, PPP1R3E, IL11, METTL27, MUC21, CA6, RNF32, PLA1A, ZIC5, SPAG4, ESYT3, A4GALT, THRSP, LHX6, CLDN12, HDHD5, STUB1, ZNF415, ICAM4, BANF2, NLRP7, CCDC7, RBBP9, FGF8,
ZPBP, SNX3, ASZ1, LRRD1, TNFRSF9, MARVELD3, STEAP2, PACSIN1, PSME3IP1, FMNL2, CD300E, FFAR2, THAP2, DEUP1, ZNF551, LELP1, PCCB, SELENOM, UCP2, CCDC50, OR10R2, STK39, PGM2, GSDMD, TAS2R5,
SHROOM1, CCDC190, CCDC117, SRXN1, LPO, ZNF546, MOCS2, SMUG1, TTC7B, GPR68, FGFBP3, CYP2A6, FAM174C, JCHAIN, TFAP2E, ADORA2B, FAT2, ULK2, B3GALT1, PIRT, KHDC4, MEIOC, STPG1, FAH, MT1H,
CTF1, LGALS1, ZNF580, PIP4K2A, ZNF782, PRRT1, CHRNA9, CD163, TMEM239, TXK, SMAD9, STX1A, UGT1A4, ADGRF4, RBM20, TRIM63, SIAE, USP34, MYADML2, H4C7, GOLPH3L, FAM110A, ARF3, PUM1, XKR7,
UAP1L1, PIAS1, ARSB, CPLANE2, GOLGA5, CHCHD7, KCNG3, CT47B1, FLT1, RTN4R, VDAC2, TM4SF18, CCNJL, RAX, VWA1, CTXN1, MUC12, KRTAP12-1, TXNDC17, LRP1, HSPB1, ARV1, SOFU1, IER3, ZNF585A,
FBN3, RAB40C, IMMP1L, SNAP91, CHP2, RAB31, SPEG, CLNK, RAB4A, ASCL5, MTM1, PHC2, TMEM35A, ATP5MK, NME4, DTNBP1, BMP6, OR4F15, NPTN, TAFA5, LMAN1, BBX, HAS2, MAGEB5, IQCN,
HSD17B13, SNX1, KIF6, HOXB8, OPTC, S100A3, AVPI1, ANKRD10, SLC12A2, AICDA, DNAJC5G, APEX1, PKD2, HERC1, USP24, PIGK, NT5C, IGF1, GOLM1, RHPN1, RARRES1, IGDCC3, TBX4, MAG, CAST,
IGF2BP3, OR52I1, FOXL1, CCDC88A, DHCR7, PCDHGB4, SOBP, ARHGAP20, PRSS16, CHIC1, MYH3, SDC3, FRMD7, FRG2B, TRIM9, FAM9A, RXFP1, NEO1, CLDND1, LAPTM4B, FAM229A, MGAT4B, CUL5, RAB43, ACVR1C,
CCR2, SCARF2, AHI1, BMP10, LRFN4, GID8, MGST3, PTGR1, SLIRP, LGALS2, OR52A5, PRMT2IP, TMEM117, EPC2, MVB12A, GABARAPL1, ABHD13, CBLN2, MT1X, WFDC9, TCIM, GAP43, MCIDAS, C9orf153, DUSP19,
MAPRE3, IRX1, TGFB2, GPX8, MIPOL1, SLC17A1, NOSTRIN, ACOT6, AKAP3, OR51M1, RS1, CFD, TOR1A, GPBAR1, ACKR1, LLGL1, CITED2, B3GALNT1, CD82, ZDHHC2, DDX19B, NRN1, CLK2, GSPT2, CARNS1,
SDHAF1, KCNK7, RNF113B, DPH6, GNPTAB, PIN1, EMB, SELENOV, GLYAT, TAF9, ISYNA1, FAM81B, KPRP, NUDT16L1, EIF2AK4, NEDD4, ZBTB22, POU5F2, ZNF587, SEMA6C, PFKFB1, ESD, ADAMTS10, SCTR, DNAAF5,
CNNM1, TUSC3, LIN7B, PSMF1, HSF2, PDE3A, SLFN12L, SLC16A2, PCED1B, RAB27A, EPHA10, ATP8A2, KIF17, PRR5L, MMEL1, HIKESHI, PRKCD, COG6, TEKT2, HOXC4, CST9L, MAST2, C3orf62, MYO16, MACROH2A2,
KANK1, GOT2, SEPTIN10, C20orf96, PLIN5, STIM2, PON1, HSP90AB1, FGF7, MAP3K10, EPB41L4B, SSR3, SLC24A3, MTMR1, ZNF436, PTPRM, H2AC21, LONRF1, GSTM3, ASPHD2, CD48, BTN2A1, AMPD3, ZSWIM6, GALNT14,
TANGO2, LMOD1, IFNGR2, VRK2, DNAAF11, AMACR, LARP1, SCLY, ALKBH2, INF2, OPN3, KIAA0825, NR6A1, CALHM1, C16orf96, LAMA1, CCDC62, ST6GALNAC6, GABRA6, NRBF2, LYVE1, PIF1, PIM1, SENP1, MARCHF4,
OSBPL1A, PIWIL1, CUTC, LAIR1, PLXNB2, CA12, GGH, SMCHD1, HELZ2, IGF2BP1, EIF2A, TDRKH, LOXL1, SPAG6, CFH, MPC2, IRS2, GPR22, CRY2, TDRD5, AQP11, HSF5, TMCC2, CCNL2, SOWAHC,
CTNNAL1, GRIA2, ANO4, TAC1, ADI1, LRRC10B, NEIL1, TRDMT1, H2AC25, PPP2R5B, PDXP, DTX2, VEZF1, MAGEH1, CC2D2A, CD276, ZNF347, OR7G2, OR5M11, H3C4, USP18, SV2A, FAM180A, TMEM50B, ABTB2,
FBXW2, TMEM216, TRMO, TAS2R46, TEKTL1, SLC38A2, LDHB, DKK1, CXCL17, TMEM43, SNX12, RDH5, C2orf69, BCL2, UGGT2, WDR59, TRMT61B, EID2, PTK6, DNAAF9, CSNK1G1, FILIP1, RAG2, FAM177B, HLA-DOB,
ALS2CL, NPW, FURIN, FAM47C, HPX, RPRML, SLC13A5, SFN, FCHSD1, CPT2, ZSWIM2, VPREB3, TMEM167A, CFTR, MFSD11, LST1, PRAMEF11, GSTK1, GLRX3, HOXA4, FIBCD1, SPAST, SH3PXD2A, ARL6, RIN1,
LIG4, WNK3, CLTB, STMND1, TFF2, HAT1, FZD3, SIRPB1, DACH1, PLA2G2D, NOTO, CHTOP, CD38, CYP4F11, PCYOX1, GON4L, TMEM176A, ZEB2, FRY, CDC42EP4, RNFT2, RNF125, ZBTB46, PEX11B, GPR75,
CYP26B1, RETNLB, ARF6, SNX32, ZXDC, LINGO3, NISCH, STK36, FGD4, ARHGAP17, LSAMP, MECP2, PHAF1, RPTN, TMEM38B, APOBEC3B, ARRDC1, DCHS2, SGCE, MARCHF1, DCT, SLC25A14, CENPB, SH2D2A, CDK5RAP1,
ADAMTS2, RBM15, ELFN1, CUBN, FADS1, COX8A, SPAG16, SSTR3, KCTD18, APOBEC3H, PTPRU, ZRANB2, IL18, GLUD1, C22orf39, SLC9A7, C12orf75, XYLT2, TM2D2, CERCAM, LIPK, ENTPD6, PAX1, MS4A7, HK2,
SRGAP1, SCARA3, GLI4, MDGA2, BCL2L2, KRTAP10-3, ZBTB1, EXT2, OBI1, NGFR, MAPK1IP1L, IL22, FAM241B, EPN2, PPIC, MC4R, ZNF471, PCMTD1, S100A4, CCDC30, UBE3C, CNOT6L, USP28, KRTAP4-9, ACSS3,
MAP2K5
